# CAMTA1 (calmodulin binding transcription activator 1)

Organism: Homo sapiens
Source: ChEA3 tissue library, lung
Content: genes co-expressed with the factor in samples of this tissue

Co-expressed genes (300):
AC007906.1, NT5C3A, ACRBP, OST4, RGS10, PF4, GNG11, NFE2, SVIP, SNCA, PIP4P2, GFI1B, ANKRD55, AKAP19, ALOX12, RP11-1180F24.1, NT5M, GMPR, NAT8B, CMTM5, PPBPP2, TMEM40, CXCR2P1, GRAP2, CLEC1B,
TREML1, LY6G6F, ZNF271P, PTP4A2P2, LYPLAL1, ITGA2B, EMC3, MARCHF2, CFAP161, FKBP1B, CABP5, MAP3K7CL, MED12L, AGBL5, GP6, RGS6, RUFY1, TMEM91, TRIM58, RGS18, DYTN, ENKUR, PPBP, TNNC2, PVALB,
DAPP1, TUBA8, MPIG6B, MLH3, RP11-578F21.9, CPNE5, METTL21EP, LAMTOR1, HBQ1, GATA1, PTCRA, PLA2G12A, MAX, P2RX1, SCGB1C2, MIR1199, KIF2A, TMEM140, RP3-370M22.8, SMIM5, GP1BA, CA2, PCP2, HEMGN, PLEKHA8P1,
RAB4A, MPP1, GP9, CCT6A3P, FRMD3, DDX11L9, GLYATL1P2, RSU1, RSPH14, GNAZ, PDCD10, LIMS1, MFSD2B, LGALS12, SELP, SCGB1C1, GABARAPL2, AP000705.8, GET1, STMP1, AQP10, LSM1, GLYATL1P1, TSPAN33, PXT1,
DDX11L2, SPX, LY6G5C, RBX1, NDUFAF3, PLAAT1, DYNLRB1, CARD19, MTHFD2L, P2RY12, BANK1, MTFR1L, ZCCHC17, TRAPPC1, CETP, SLFN14, INKA1, JSRP1, PRKAR2B, CCDC175, SMIM3, BEND2, GASK1A, CRYL1, TAL1,
GGTA1P, RP11-142C4.5, THEM5, ZMYND12, PF4V1, HACD4, MORC1, CAVIN2, SWI5, DDX11L16, SNN, H2AC6, TMEM50A, ATL1, LAMP5, PGRMC1, MINDY1, KIF28P, GUCY1B1, ST3GAL3, TM6SF1, WHAMMP2, SNAP23, GRB14, TUBB1,
EFHC2, GPR55, SPDYC, NRGN, RAB37, GSTA6P, TMEM185A, CGRRF1, MMD, TXNL4B, DNM3, SEPTIN5, PARVB, CCT6A2P, XK, TRPC2, ITGB3BP, PTPN18, NMNAT3, BBLN, NDUFA6, ACSBG1, SH3BGRL, LY6G6D, FAXDC2,
TSPAN2, RP11-550F7.1, LIPC, TMEM219, NDUFA5, PDZK1IP1, RAB11A, DDX11L1, MFAP3L, H3P6, DDX11L10, ARPC1B, LDLRAP1, AL356053.1, CRBN, TRBV7-5, PRUNE1, HEXIM2, CTC-435M10.3, ARHGAP6, SCFD2, GPX1, FERMT3, NCOA4, PADI4,
ILK, RP11-142C4.4, STON2, SCLT1, TBPL1, TMCC2, SLC18A2, VCF2, RRM2P3, ITGB3, CYB5R1, ESAM, ASS1P1, LSMEM1, DIMT1, ANKDD1B, GP5, DUSP22, LOXHD1, SCN1B, TBXA2R, OAZ1, EGF, TCTA, TLK1,
MTRF1L, ARL15, TUBA4A, TPT1P4, SLC8A3, SH3BGRL2, CHRNA2, GNB5, ETFRF1, SSX2IP, ARHGAP18, RAB32, DAMA-236L13.19, PGBD4P1, OR2B6, RP11-798K23.5, SEC14L5, FAM81B, CKLF-CMTM1, ACCSL, DCLRE1A, GNG8, TRIM40, CLEC2L, MLC1,
SNRPN, XPNPEP1, WBP2, PRKAR1B, VN1R110P, ZNF438, DMTN, NCBP2L, H1-6, CDH20, ARMCX6, ZNF185, AVPR1A, M1AP, CNST, GCSAML, FO538757.2, UGT2B28, RP11-544M22.13, MFSD1, RNF11, CAPN11, PIP4K2A, EHD3, RHCE,
MCUR1, LPAR5, RPA1, MTRNR2L7, BIN2, PSTPIP2, PTGS1, NT5C3AP1, RBPMS2, TMC3, TRAPPC3L, PCNP, TTC33, PAIP2, ADIPOR1, TP53TG3D, SLC24A3, MPL, CTSA, FAM30C, CIDECP1, YIF1B, RABGAP1L, ELOVL7, DEDD
